Organism: Drosophila melanogaster
Source: Alliance of Genome Resources curated wild-type expression

Genes expressed here (3):
- wg (wingless): (embryonic stage 11, RNA in situ) PMID:15385159; (embryonic stage 10, RNA in situ) PMID:15385159
- RhoGEF2 (Rho guanine nucleotide exchange factor 2): (embryonic stage, in situ reporter)
- hh (hedgehog): (embryonic stage 11, RNA in situ) PMID:15385159; (embryonic stage 10, RNA in situ) PMID:15385159

Further genes annotated to more specific terms (225):
Acat2, Adck1, alphaCOP, alphaTub84D, amd, Amph, AsnRS-m, bab2, Baldspot, beta-Spec, BicD, blo, boi, bowl, Cad96Ca, Cda4, CenB1A, CG10171, CG10211, CG10657, CG10936, CG10939, CG1103, CG11147, CG11200,
CG11836, CG12075, CG12268, CG1273, CG12746, CG13082, CG13631, CG13698, CG14107, CG1440, CG14860, CG14866, CG15080, CG15212, CG15239, CG1532, CG1663, CG16959, CG17032, CG17121, CG17600, CG17786, CG2150, CG30440, CG3097,
CG31036, CG31344, CG31523, CG31559, CG31626, CG31871, CG32354, CG32473, CG32694, CG33111, CG33672, CG3376, CG3777, CG3842, CG4115, CG42331, CG43333, CG43386, CG45064, CG45065, CG4576, CG4702, CG5282, CG5541, CG5928,
CG5966, CG6055, CG6118, CG8303, CG9302, CG9411, CG9518, CG9689, CG9747, ChLD3, cold, Cpr49Ae, Cpr51A, Cpr65Av, croc, Cyp18a1, Cyp301a1, cyr, cysu, DAAM, dmGlut, dmrt99B, dpp, dpy, dsx-c73A,
e, E(spl)m2-BFM, ect, Elovl7, emp, fkh, ftz-f1, Gbs-70E, Gdh, Gdi, geko, Gfat1, Gfrl, GlcAT-I, Gsc, GstE6, gukh, Hacd1, Hmgcr, Hmgs, Hr78, Hsdl2, Idh, ImpE1, ImpE2,
ImpL2, Inx2, Jhbp2, jim, Kdm2, kkv, Klc, kmr, kni, ko, kraken, kst, l(3)B9-3-53, l(3)E8-3-54, Lcp65Ac, Lip1, lqfR, mam, mav, Mes2, mew, mey, mgl, Mhc, Mkp3,
Moe, mtg, mthl1, Mvd, Mvk, nahoda, neo, nolo, nrv1, Nrx-IV, nyo, Osi14, Osi17, Osi24, Osi7, Osi9, Pdp1, Pdss2, Pgant3, Phk-3, Pif1A, Pka-R2, pnt, Poxm, prage,
pyd, qless, Rab23, rau, rdx, rg, RhoGEF64C, ringer, RpL3, sand, Sans, Sarm, sas, Shark, shg, Slh, smash, snu, Spn100A, Spn27A, Spn88Ea, St1, St3, St4, Syx17,
Targ2, Tdc2, Thor, Tmhs, Tpc1, Tsf2, Tsp42Ea, Tsp42Ee, Tsp42Ej, Tsp42El, ttk, tup, twi, TyrRII, Ube4A, vari, Vdup1, vri, Wnt4, wrm1, wrm2, wus, Xbp1, y, yellow-e3

Structure: esophagus
Section of the foregut posterior to the pharynx.
Identifier: FBbt:00005381
Synonyms: oesophagus
Parent terms: is a anterior ectoderm derivative; is a gut section; part of foregut
Child terms with annotated genes: embryonic/larval esophagus (24); adult esophagus (7); embryonic esophagus (200)
